# Pentadecafluorooctanoic acid

Organism: Homo sapiens
Source: DSigDB
Evidence: PubChem bioassay activity

Targets (4):
- NFE2L2 (NFE2 like bZIP transcription factor 2): Potency 21.6238 uM; Ratio Potency (uM) 29.3944 uM
- PPARG (peroxisome proliferator activated receptor gamma)
- ESR1 (estrogen receptor 1): Potency 9.7473 uM; Ratio Potency (uM) 21.0 uM
- PPARD (peroxisome proliferator activated receptor delta): Potency 19.4485 uM
